esophagitis
Homo sapiens, Alliance of Genome Resources disease annotations

INFLAMMATION, acute or chronic, of the ESOPHAGUS caused by BACTERIA, chemicals, or TRAUMA.

Identifier: DOID:11963
Synonyms: acute esophagitis
Parent terms: is a esophageal disease
Child terms with annotated genes: eosinophilic esophagitis (8); peptic esophagitis (15)
Evidence codes: IAGP association of genotype and phenotype; IEP expression pattern

Associated genes (5):
- BMP4 (bone morphogenetic protein 4): marker, IEP PMID:17570215
- IL4R (interleukin 4 receptor): implicated, IAGP PMID:20811626
- PTGS2 (prostaglandin-endoperoxide synthase 2): implicated, IAGP PMID:20811626
- SLC7A5 (solute carrier family 7 member 5): marker, IEP PMID:28370814
- TNF (tumor necrosis factor): implicated, IAGP PMID:20811626

Further genes annotated to more specific terms (21):
- CYP2C19 (cytochrome P450 family 2 subfamily C member 19)
- MIR223 (microRNA 223)
- PTGES (prostaglandin E synthase)
- F11R (F11 receptor)
- CLDN3 (claudin 3)
- CCL5 (C-C motif chemokine ligand 5)
- TGFB1 (transforming growth factor beta 1)
- CAPN14 (calpain 14)
- ANG (angiogenin)
- IL13 (interleukin 13)
- CLDN4 (claudin 4)
- VDR (vitamin D receptor)
- PSMB9 (proteasome 20S subunit beta 9)
- MIR29A (microRNA 29a)
- ANKRD27 (ankyrin repeat domain 27)
- TJP1 (tight junction protein 1)
- CD40LG (CD40 ligand)
- PECAM1 (platelet and endothelial cell adhesion molecule 1)
- CCL26 (C-C motif chemokine ligand 26)
- IL5 (interleukin 5)
- EGFR (epidermal growth factor receptor)
